# Tonsil (part 4 of 5)

Organism: Homo sapiens
Source: Enrichr library Jensen TISSUES
Set type: genes or proteins expressed in a tissue or cell type
Resource: http://tissues.jensenlab.org/

Genes, continued:
PCLAF, PCLO, PCM1, PCMT1, PCMTD1, PCMTD2, PCNA, PCNP, PCNT, PCNX2, PCNX3, PCNX4, PCOLCE, PCOLCE2, PCOTH, PCP4, PCSK1, PCSK2, PCSK4, PCSK5, PCSK6, PCSK9, PCTP, PCYOX1L, PCYT1A,
PCYT1B, PCYT2, PDAP1, PDCD1, PDCD10, PDCD11, PDCD1LG2, PDCD2, PDCD2L, PDCD4, PDCD5, PDCD6, PDCD6IP, PDCD7, PDCL, PDCL2, PDCL3, PDE11A, PDE12, PDE1A, PDE1B, PDE1C, PDE2A, PDE3B, PDE4B,
PDE4D, PDE4DIP, PDE5A, PDE6D, PDE7A, PDE7B, PDE8A, PDE8B, PDGFA, PDGFB, PDGFC, PDGFD, PDGFRB, PDHA1, PDHA2, PDHB, PDHX, PDIA2, PDIA3, PDIA4, PDIA5, PDIA6, PDK1, PDK2, PDK3,
PDK4, PDLIM1, PDLIM2, PDLIM3, PDLIM4, PDLIM5, PDLIM7, PDP1, PDP2, PDPK1, PDPN, PDPR, PDS5A, PDS5B, PDSS1, PDSS2, PDXDC1, PDXK, PDXP, PDYN, PDZD11, PDZD2, PDZD4, PDZD8, PDZD9,
PDZK1, PDZK1IP1, PDZRN3, PDZRN4, PEA15, PEAK1, PEAK3, PEAR1, PEBP1, PEBP4, PECR, PEDS1, PEF1, PEG3, PELI1, PELI2, PELI3, PELO, PELP1, PEMT, PENK, PEPD, PER2, PER3, PERM1,
PERP, PES1, PEX11A, PEX11B, PEX13, PEX14, PEX16, PEX19, PEX2, PEX26, PEX3, PEX39, PEX5, PEX6, PEX7, PFAS, PFDN1, PFDN2, PFDN4, PFDN5, PFDN6, PFKFB2, PFKFB3, PFKFB4, PFKL,
PFKM, PFKP, PFN1, PFN2, PFN3, PGA3, PGAM1, PGAM2, PGAM4, PGAP2, PGAP3, PGAP4, PGAP6, PGBD1, PGBD2, PGBD3, PGBD4, PGCKA1, PGD, PGF, PGGHG, PGGT1B, PGK1, PGK2, PGLS,
PGLYRP1, PGLYRP2, PGLYRP4, PGM1, PGM2, PGM3, PGM5, PGP, PGPEP1, PGPEP1L, PGR, PGRMC1, PGRMC2, PGS1, PHACTR1, PHACTR2, PHACTR3, PHACTR4, PHAF1, PHB1, PHB2, PHC1, PHC2, PHC3, PHEX,
PHF1, PHF10, PHF11, PHF12, PHF13, PHF14, PHF19, PHF2, PHF20, PHF20L1, PHF21B, PHF23, PHF24, PHF3, PHF5A, PHF6, PHF7, PHF8, PHGDH, PHIP, PHKA1, PHKA2, PHKB, PHLDA1, PHLDA2,
PHLDA3, PHLDB1, PHLDB2, PHLDB3, PHLPP1, PHLPP2, PHOSPHO2, PHPT1, PHRF1, PHTF2, PHYH, PHYHIP, PHYKPL, PI15, PI16, PI3, PI4K2B, PI4KA, PI4KB, PIANP, PIAS1, PIAS4, PICALM, PIDD1, PIERCE1,
PIEZO1, PIF1, PIGA, PIGB, PIGF, PIGG, PIGH, PIGK, PIGL, PIGN, PIGO, PIGP, PIGQ, PIGR, PIGS, PIGT, PIGU, PIGZ, PIH1D1, PIH1D2, PIK3AP1, PIK3C2A, PIK3C2B, PIK3C3, PIK3CA,
PIK3CB, PIK3CD, PIK3CD-AS1, PIK3IP1, PIK3R1, PIK3R3, PIK3R4, PIKFYVE, PILRA, PILRB, PIM2, PIMREG, PIN1, PIN4, PINK1, PIP, PIP4K2A, PIP4K2B, PIP4K2C, PIP4P1, PIP4P2, PIP5K1A, PIP5K1B, PIP5K1C, PIP5KL1,
PIPOX, PIR, PISD, PITHD1, PITPNA, PITPNB, PITPNC1, PITPNM1, PITPNM2, PITPNM3, PITRM1, PITX1, PITX3, PIWIL1, PIWIL3, PIWIL4, PJA1, PJA2, PJVK, PKD1, PKD1L1, PKD1L1-AS1, PKD2, PKD2L1, PKD2L2,
PKDCC, PKHD1L1, PKIA, PKIB, PKIG, PKM, PKMYT1, PKN1, PKN2, PKN3, PKNOX2, PKP1, PKP2, PKP3, PKP4, PLA1A, PLA2G10, PLA2G12A, PLA2G12B, PLA2G15, PLA2G1B, PLA2G2A, PLA2G2C, PLA2G2D, PLA2G3,
PLA2G4A, PLA2G4C, PLA2G4E, PLA2G5, PLA2G6, PLA2R1, PLAA, PLAAT1, PLAAT2, PLAAT3, PLAAT4, PLAAT5, PLAC8, PLAC9, PLAGL2, PLAT, PLAU, PLAUR, PLB1, PLBD1, PLBD2, PLCB2, PLCD1, PLCD3, PLCD4,
PLCE1, PLCG1, PLCG2, PLCH1, PLCL1, PLCL2, PLCXD1, PLCXD2, PLD1, PLD2, PLD3, PLD4, PLD5, PLD6, PLEC, PLEK, PLEK2, PLEKHA1, PLEKHA2, PLEKHA3, PLEKHA4, PLEKHA5, PLEKHA6, PLEKHA7, PLEKHB2,
PLEKHD1, PLEKHF2, PLEKHG1, PLEKHG2, PLEKHG4, PLEKHG5, PLEKHG6, PLEKHH2, PLEKHH3, PLEKHJ1, PLEKHM2, PLEKHM3, PLEKHN1, PLEKHO1, PLEKHO2, PLEKHS1, PLET1, PLGRKT, PLIN1, PLIN2, PLIN3, PLK1, PLK2, PLK3, PLK4,
PLK5, PLOD1, PLOD2, PLOD3, PLP2, PLPBP, PLPP1, PLPP2, PLPP3, PLPP4, PLPP6, PLPP7, PLPPR2, PLPPR3, PLPPR4, PLPPR5, PLRG1, PLS1, PLS3, PLSCR1, PLSCR3, PLSCR5, PLTP, PLXDC1, PLXDC2,
PLXNA1, PLXNA2, PLXNB1, PLXNB2, PLXND1, PM20D2, PMCH, PMFBP1, PML, PMM2, PMP22, PMPCA, PMPCB, PMS1, PMS2, PMVK, PNCK, PNISR, PNKD, PNKP, PNLDC1, PNLIPRP3, PNMA1, PNMA6A, PNMA8A,
PNMA8B, PNMT, PNN, PNOC, PNP, PNPLA1, PNPLA4, PNPLA5, PNPLA6, PNPLA7, PNPLA8, PNPO, PNPT1, PNRC1, PNRC2, POC1A, POC1B, POC5, PODN, PODNL1, PODXL2, POF1B, POFUT1, POFUT2, POFUT3,
POFUT4, POGK, POGLUT1, POGLUT2, POGLUT3, POGZ, POLA1, POLA2, POLB, POLD1, POLD2, POLD3, POLD4, POLDIP3, POLE2, POLE3, POLG, POLH, POLQ, POLR1A, POLR1B, POLR1D, POLR1E, POLR1F, POLR1G,
POLR2A, POLR2B, POLR2C, POLR2D, POLR2E, POLR2F, POLR2G, POLR2H, POLR2I, POLR2J, POLR2J3, POLR2K, POLR2L, POLR3A, POLR3B, POLR3C, POLR3E, POLR3F, POLR3G, POLR3GL, POLR3H, POLR3K, POLRMT, POM121, POM121C,
POM121L12, POM121L2, POM121L7P, POMGNT1, POMGNT2, POMK, POMP, POMZP3, PON1, PON2, PON3, POP4, POP5, POP7, POPDC1, POPDC3, POR, POSTN, POTEB, POTEC, POTEE, POTEF, POTEG, POTEH, POTEI,
POTEJ, POU2AF1, POU2AF2, POU2F1, POU2F2, POU3F4, POU4F3, POU6F1, POU6F2, PP13004, PP2D1, PPA1, PPA2, PPARD, PPARG, PPAT, PPBP, PPCDC, PPCS, PPDPF, PPEF1, PPEF2, PPFIA1, PPFIA2, PPFIA3,
PPFIBP2, PPHLN1, PPIA, PPIB, PPIC, PPID, PPIE, PPIF, PPIG, PPIH, PPIL2, PPIL3, PPIL4, PPIP5K1, PPIP5K2, PPL, PPM1A, PPM1B, PPM1D, PPM1E, PPM1F, PPM1G, PPM1H, PPM1J, PPM1K,
PPM1L, PPM1M, PPM1N, PPME1, PPOX, PPP1CA, PPP1CB, PPP1CC, PPP1R10, PPP1R11, PPP1R12B, PPP1R12C, PPP1R13B, PPP1R13L, PPP1R14A, PPP1R14B, PPP1R14D, PPP1R15A, PPP1R15B, PPP1R16B, PPP1R18, PPP1R1B, PPP1R1C, PPP1R2, PPP1R21,
PPP1R26, PPP1R27, PPP1R36, PPP1R3B, PPP1R3C, PPP1R3D, PPP1R3F, PPP1R42, PPP1R7, PPP1R8, PPP1R9A, PPP2CA, PPP2CB, PPP2R1A, PPP2R1B, PPP2R2A, PPP2R2B, PPP2R2C, PPP2R2D, PPP2R3A, PPP2R3C, PPP2R5A, PPP2R5B, PPP2R5C, PPP2R5D,
PPP2R5E, PPP3CA, PPP3CB, PPP3CC, PPP3R2, PPP4C, PPP4R1, PPP4R1L, PPP4R2, PPP4R3A, PPP4R3B, PPP4R4, PPP5C, PPP6C, PPP6R1, PPP6R2, PPP6R3, PPRC1, PPT1, PPT2, PPTC7, PPWD1, PQBP1, PRADC1, PRAF2,
PRAG1, PRAM1, PRAME, PRAMEF12, PRAMEF7, PRAMEF8, PRC1, PRCC, PRCP, PRDM1, PRDM10, PRDM11, PRDM14, PRDM15, PRDM2, PRDM4, PRDM5, PRDM6, PRDM8, PRDX1, PRDX2, PRDX3, PRDX4, PRDX5, PRDX6,
PREB, PRELID1, PRELID3B, PRELP, PREP, PREPL, PREX1, PREX2, PRF1, PRICKLE1, PRICKLE2, PRICKLE3, PRICKLE4, PRIM1, PRIMA1, PRIMPOL, PRKAA1, PRKAB1, PRKAB2, PRKACA, PRKACB, PRKACG, PRKAG1, PRKAG2, PRKAR1A,
PRKAR1B, PRKAR2A, PRKAR2B, PRKCA, PRKCB, PRKCD, PRKCE, PRKCG, PRKCH, PRKCI, PRKCQ, PRKCSH, PRKCZ, PRKD1, PRKD2, PRKD3, PRKG1, PRKG2, PRKN, PRKRA, PRKRIP1, PRKX, PRM3, PRMT1, PRMT2,
PRMT3, PRMT5, PRMT6, PRMT7, PRMT8, PRMT9, PRNP, PRNT, PROC, PROCA1, PROCR, PRODH, PROKR1, PROKR2, PROM1, PROM2, PRORP, PROS1, PROSER1, PROSER2, PROSER3, PROX2, PROZ, PRP4K, PRPF18,
PRPF19, PRPF3, PRPF31, PRPF38A, PRPF38B, PRPF39, PRPF4, PRPF40A, PRPF40B, PRPF6, PRPF8, PRPH, PRPS1, PRPS2, PRPSAP1, PRPSAP2, PRR11, PRR12, PRR13, PRR14, PRR15L, PRR16, PRR25, PRR29, PRR30,
PRR32, PRR33, PRR4, PRR7, PRR9, PRRC1, PRRC2A, PRRC2B, PRRC2C, PRRG2, PRRG3, PRRG4, PRRT3, PRRT4, PRRX1, PRRX2, PRSS22, PRSS23, PRSS27, PRSS33, PRSS36, PRSS37, PRSS48, PRSS50, PRSS53,
PRSS54, PRSS57, PRTFDC1, PRTG, PRTN3, PRUNE1, PRUNE2, PRXL2B, PRXL2C, PSAP, PSAPL1, PSAT1, PSD, PSD2, PSD4, PSEN1, PSENEN, PSG11, PSG3, PSG4, PSG5, PSG6, PSG8, PSG9, PSIP1,
PSKH1, PSKH2, PSMA1, PSMA2, PSMA3, PSMA4, PSMA5, PSMA6, PSMA7, PSMA8, PSMB1, PSMB10, PSMB11, PSMB2, PSMB3, PSMB4, PSMB5, PSMB6, PSMB7, PSMB8, PSMB9, PSMC1, PSMC2, PSMC3, PSMC4,
PSMC5, PSMC6, PSMD1, PSMD10, PSMD11, PSMD12, PSMD13, PSMD14, PSMD2, PSMD3, PSMD4, PSMD5, PSMD6, PSMD7, PSMD8, PSMD9, PSME1, PSME2, PSME3, PSME3IP1, PSME4, PSMF1, PSMG1, PSMG2, PSMG3,
PSPC1, PSPH, PSPN, PSTK, PSTPIP1, PSTPIP2, PTAFR, PTAR1, PTBP1, PTBP2, PTCD2, PTCD3, PTCH1, PTCH2, PTCHD1, PTCHD3, PTCHD4, PTDSS1, PTDSS2, PTEN, PTER, PTF1A, PTGDS, PTGER4, PTGES,
PTGES2, PTGES3, PTGES3L-AARSD1, PTGFRN, PTGIS, PTGR1, PTGR2, PTGR3, PTGS1, PTGS2, PTH1R, PTHLH, PTK2, PTK2B, PTK6, PTK7, PTMA, PTMS, PTOV1, PTP4A1, PTP4A2, PTPA, PTPDC1, PTPMT1, PTPN1,
PTPN11, PTPN12, PTPN13, PTPN14, PTPN18, PTPN2, PTPN20, PTPN21, PTPN22, PTPN23, PTPN3, PTPN4, PTPN6, PTPN7, PTPN9, PTPRA, PTPRB, PTPRC, PTPRCAP, PTPRD, PTPRE, PTPRF, PTPRH, PTPRJ, PTPRK,
PTPRM, PTPRN2, PTPRQ, PTPRR, PTPRT, PTPRU, PTPRZ1, PTRH1, PTRH2, PTRHD1, PTS, PTTG1, PTTG1IP, PUF60, PUM1, PUM2, PUM3, PURA, PURB, PURG, PUS1, PUS10, PUS3, PUS7, PUS7L,
PUSL1, PVALB, PVR, PVRIG, PWP2, PWWP2A, PWWP3B, PXDN, PXDNL, PXK, PXMP4, PXN, PXT1, PXYLP1, PYCARD, PYCR1, PYGL, PYGO1, PYGO2, PYHIN1, PYM1, PYROXD1, PYROXD2, PYURF, PZP,
Q1AN28, Q5VXX5, Q5VZ43, Q5XPU7, Q6ZP70, Q6ZRK0, Q6ZRL6, Q86VG7, Q8NAX6, Q8NH77, Q96NP5, Q9H388, Q9H3C3, Q9P1D0, Q9P1G6, Q9P1L5, QARS, QKI, QNG1, QPCT, QPCTL, QPRT, QRFP, QRFPR, QRICH1,
QRICH2, QRSL1, QSER1, QSOX1, QSOX2, QTGAL, QTMAN, QTRT2, R3HCC1, R3HCC1L, R3HDM2, R3HDM4, RAB10, RAB11A, RAB11FIP1, RAB11FIP2, RAB11FIP3, RAB11FIP5, RAB12, RAB13, RAB14, RAB15, RAB18, RAB19, RAB1A,
RAB1B, RAB21, RAB22A, RAB23, RAB25, RAB27A, RAB27B, RAB28, RAB29, RAB2A, RAB2B, RAB30, RAB31, RAB32, RAB34, RAB35, RAB39B, RAB3A, RAB3B, RAB3D, RAB3GAP1, RAB3GAP2, RAB3IL1, RAB3IP, RAB41,
RAB4A, RAB4BP, RAB5A, RAB5B, RAB5C, RAB5IF, RAB6A, RAB6B, RAB6C, RAB7A, RAB8A, RAB9A, RAB9B, RABAC1, RABEP1, RABEP2, RABEPK, RABGAP1, RABGAP1L, RABGGTA, RABGGTB, RABIF, RABL2A, RABL3, RABL6,
RAC1, RAC2, RAC3, RACGAP1, RACK1, RAD1, RAD17, RAD18, RAD21, RAD21L1, RAD23A, RAD23B, RAD50, RAD51, RAD51AP2, RAD51B, RAD52, RAD54B, RAD54L, RAD9A, RADIL, RADX, RAE1, RAET1E, RAF1,
RAG2, RAI14, RALA, RALB, RALBP1, RALGAPA1, RALGAPA2, RALGAPB, RALGDS, RALGPS2, RALY, RAMAC, RAMP1, RAN, RANBP1, RANBP17, RANBP2, RANBP3, RANBP3L, RANBP6, RANBP9, RANGAP1, RANGRF, RAP1A, RAP1B,
RAP1GAP2, RAP1GDS1, RAP2A, RAP2C, RAPGEF1, RAPGEF3, RAPGEF4, RAPGEF5, RAPGEFL1, RAPH1, RAPSN, RARB, RARG, RARRES1, RARRES2, RARS1, RARS2, RASA1, RASA2, RASA3, RASA4, RASA4B, RASAL1, RASAL2, RASAL3,
RASD1, RASD2, RASEF, RASGEF1A, RASGEF1C, RASGRF1, RASGRF2, RASGRP2, RASGRP3, RASGRP4, RASL10B, RASL11A, RASSF1, RASSF2, RASSF3, RASSF4, RASSF5, RASSF8, RASSF9, RAVER1, RAVER2, RB1, RB1CC1, RBBP4, RBBP5,
RBBP6, RBBP7, RBBP8, RBBP8NL, RBBP9, RBCK1, RBFA, RBFOX1, RBFOX2, RBIS, RBKS, RBL1, RBL2, RBM10, RBM11, RBM12, RBM12B, RBM14, RBM15, RBM15B, RBM17, RBM18, RBM19, RBM20, RBM22,
RBM23, RBM25, RBM26, RBM27, RBM28, RBM3, RBM33, RBM34, RBM38, RBM39, RBM42, RBM44, RBM45, RBM46, RBM47, RBM48, RBM4B, RBM5, RBM6, RBM7, RBM8A, RBMS1, RBMS2, RBMS3, RBMX2,
RBMXL1, RBMXL3, RBMY1B, RBMY1D, RBMY1E, RBMY1J, RBP1, RBP4, RBP5, RBP7, RBPJ, RBPJL, RBPMS, RBSN, RC3H1, RC3H2, RCAN1, RCAN2, RCBTB1, RCBTB2, RCC1, RCC1L, RCCD1, RCHY1, RCN1,
RCN2, RCN3, RCOR1, RCOR2, RCOR3, RCSD1, RDH11, RDH13, RDH14, RDM1, RDX, REC114, REC8, RECQL, RECQL5, REDIC1, REEP1, REEP3, REEP4, REEP5, REEP6, REG3G, REL, RELA, RELB,
RELCH, RELL1, RELN, REM1, REN, RENBP, REP15, REPIN1, REPS1, REPS2, RER1, RERE, RERG, RERGL, RESF1, RESP18, REST, RET, RETNLB, RETREG2, RETREG3, RETSAT, REV1, REX1BD, REXO1,
REXO1L11P, REXO2, REXO4, RFC1, RFC2, RFC3, RFC4, RFC5, RFESD, RFFL, RFK, RFNG, RFPL4A, RFTN1, RFTN2, RFX1, RFX3, RFX5, RFX7, RFXANK, RGCC, RGL1, RGL3, RGMA, RGP1,
RGPD1, RGPD3, RGPD4, RGPD6, RGPD8, RGS1, RGS10, RGS11, RGS13, RGS14, RGS16, RGS18, RGS19, RGS2, RGS22, RGS3, RGS4, RGS5, RGS6, RGS7, RGS7BP, RGS9BP, RHBDD1, RHBDD2, RHBDD3,
RHBDF2, RHBDL1, RHBDL2, RHBG, RHCE, RHCG, RHD, RHEB, RHEBL1, RHEX, RHNO1, RHOA, RHOB, RHOBTB1, RHOBTB3, RHOC, RHOD, RHOF, RHOG, RHOH, RHOJ, RHOQ, RHOT1, RHOT2, RHOU,
RHOV, RHPN1, RHPN2, RIBC1, RIBC2, RIC1, RIC3, RIC8A, RIC8B, RICTOR, RIDA, RIF1, RIGI, RIIAD1, RILP, RILPL1, RILPL2, RIMBP2, RIMKLA, RIMS1, RIMS2, RIMS4, RIN1, RIN2, RIN3,
RING1, RINL, RINT1, RIOK1, RIOK2, RIOK3, RIOX2, RIPK1, RIPK2, RIPK3, RIPK4, RIPOR1, RIPOR2, RIPOR3, RIPPLY1, RIPPLY3, RIT1, RITA1, RLIM, RLN3, RMDN2, RMDN3, RMI1, RMI2, RMND1,
RMND5B, RNASE1, RNASE10, RNASE11, RNASE3, RNASE7, RNASE9, RNASEH2B, RNASEH2C, RNASEK, RNASEK-C17orf49, RNASEL, RND3, RNF10, RNF103, RNF11, RNF111, RNF112, RNF113A, RNF113B, RNF114, RNF115, RNF121, RNF122, RNF125,
RNF126, RNF128, RNF13, RNF130, RNF135, RNF138, RNF139, RNF14, RNF141, RNF144A, RNF144B, RNF145, RNF146, RNF148, RNF149, RNF150, RNF151, RNF152, RNF157, RNF166, RNF167, RNF169, RNF17, RNF170, RNF175,
RNF180, RNF181, RNF182, RNF187, RNF19A, RNF19B, RNF20, RNF207, RNF208, RNF212, RNF212B, RNF213, RNF214, RNF215, RNF216, RNF220, RNF24, RNF25, RNF26, RNF31, RNF32, RNF32-DT, RNF34, RNF38, RNF4,
RNF40, RNF41, RNF43, RNF44, RNF5, RNF6, RNF7, RNFT1, RNFT2, RNGTT, RNH1, RNMT, RNPEP, RNPEPL1, RNPS1, RO60, ROBO1, ROBO2, ROBO3, ROCK1, ROCK2, ROGDI, ROMO1, ROPN1, ROPN1B,
ROPN1L, ROR2, RORA, RORB, RP1-241P17, RP2, RPA1, RPA2, RPA3, RPAIN, RPAP1, RPAP2, RPAP3, RPE, RPF1, RPF2, RPGR, RPGRIP1, RPGRIP1L, RPIA, RPL10, RPL10A, RPL10L, RPL11, RPL12,
RPL13, RPL13A, RPL14, RPL15, RPL17-C18orf32, RPL18, RPL18A, RPL19, RPL21, RPL22, RPL22L1, RPL23, RPL23A, RPL24, RPL26, RPL26L1, RPL27, RPL27A, RPL28, RPL29, RPL3, RPL30, RPL31, RPL32, RPL34,
RPL35, RPL35A, RPL36, RPL36A, RPL36AL, RPL37, RPL37A, RPL38, RPL39, RPL39L, RPL4, RPL41, RPL5, RPL6, RPL7, RPL7A, RPL8, RPL9, RPLP0, RPLP1, RPLP2, RPN1, RPN2, RPP14, RPP25,
RPP25L, RPP30, RPP38, RPP40, RPRD1A, RPRD2, RPRML, RPS10, RPS11, RPS12, RPS13, RPS14, RPS15, RPS15A, RPS16, RPS17, RPS18, RPS19, RPS19BP1, RPS2, RPS20, RPS21, RPS23, RPS24, RPS25,
RPS26, RPS27, RPS27A, RPS27L, RPS28, RPS29, RPS3, RPS3A, RPS4X, RPS4Y1, RPS4Y2, RPS5, RPS6, RPS6KA1, RPS6KA2, RPS6KA3, RPS6KA4, RPS6KA5, RPS6KA6, RPS6KB1, RPS6KB2, RPS6KC1, RPS6KL1, RPS7, RPS8,
RPS9, RPSA, RPSA2, RPTN, RPTOR, RPUSD1, RPUSD2, RPUSD3, RPUSD4, RRAD, RRAGA, RRAGB, RRAGC, RRAS, RRAS2, RRBP1, RREB1, RRH, RRM1, RRM2, RRM2B, RRN3, RRP1, RRP15, RRP1B,
RRP36, RRP7A, RRP8, RRS1, RSAD1, RSAD2, RSBN1, RSBN1L, RSF1, RSKR, RSL1D1, RSL24D1, RSPH1, RSPH10B, RSPH10B2, RSPH14, RSPH3, RSPH4A, RSPH6A, RSPO1, RSPO2, RSPO3, RSRC1, RSRC2, RSRP1,
RSU1, RTBDN, RTCA, RTCB, RTF1, RTKN, RTKN2, RTL10, RTL3, RTL4, RTL6, RTL8A, RTL8B, RTL8C, RTL9, RTN1, RTN3, RTN4, RTN4IP1, RTN4R, RTN4RL1, RTN4RL2, RTP2, RTP3, RTP4,
RTP5, RTRAF, RTTN, RUBCN, RUBCNL, RUFY1, RUFY2, RUFY3, RUFY4, RUNDC1, RUNDC3A, RUNX1, RUNX2, RUNX3, RUSC1, RUSC2, RUSF1, RUVBL1, RUVBL2, RWDD1, RWDD2A, RWDD2B, RWDD4, RXFP1, RXRA,
RXRB, RXRG, RYBP, RYK, RYR2, RYR3, S100A1, S100A10, S100A11, S100A12, S100A13, S100A14, S100A16, S100A2, S100A4, S100A5, S100A6, S100A7, S100A7A, S100A8, S100A9, S100B, S100P, S100PBP, S100Z,
S1PR1, S1PR3, SAA1, SAAL1, SAC3D1, SACK1A, SACK1B, SACK1C, SACK1D, SACK1E, SACK1G, SACK1H, SACM1L, SACS, SAE1, SAFB, SAFB2, SAGE1, SALL1, SAMD1, SAMD10, SAMD11, SAMD12, SAMD13, SAMD14,
SAMD15, SAMD3, SAMD4A, SAMD4B, SAMD7, SAMD8, SAMD9, SAMD9L, SAMHD1, SAMM50, SAMSN1, SAMTOR, SANBR, SAP18, SAP30, SAP30BP, SAPCD1, SAPCD2, SAR1A, SAR1B, SARAF, SARDH, SARNP, SARS1, SARS2,
SART1, SART3, SASH1, SASH3, SAT1, SATB1, SATB2, SATL1, SAXO1, SAXO2, SAXO5, SAXO6, SAYSD1, SBDS, SBF2, SBNO1, SBNO2, SBSPON, SCAF1, SCAF11, SCAF4, SCAF8, SCAI, SCAMP2, SCAMP3,
SCAMP4, SCAMP5, SCAND1, SCAND3, SCAP, SCAPER, SCARA3, SCARA5, SCARB1, SCARB2, SCARF1, SCARF2, SCD, SCD5, SCEL, SCFD1, SCFD2, SCG2, SCG3, SCGB1C1, SCGB1D2, SCGB1D4, SCGB2A1, SCGB2A2, SCGB2B2,
SCIMP, SCIN, SCLT1, SCLY, SCMH1, SCML2, SCN10A, SCN11A, SCN1A, SCN1B, SCN2B, SCN3A, SCN3B, SCN4B, SCN7A, SCN9A, SCNM1, SCNN1A, SCNN1B, SCNN1D, SCO1, SCO2, SCOC, SCP2, SCP2D1,
SCP2D1-AS1, SCPEP1, SCRG1, SCRIB, SCRN1, SCRN2, SCRN3, SCTR, SCUBE1, SCUBE2, SCUBE3, SCX, SCYL1, SCYL2, SCYL3, SDC1, SDC2, SDC3, SDC4, SDCBP, SDCCAG8, SDE2, SDF2, SDF2L1, SDF4,
SDHA, SDHAF1, SDHAF2, SDHAF3, SDHAF4, SDHB, SDHC, SDHD, SDK1, SDR16C5, SDR39U1, SDR42E1, SDR42E2, SDR9C7, SDS, SDSL, SEBOX, SEC11A, SEC11C, SEC13, SEC14L1, SEC16A, SEC16B, SEC23B, SEC23IP,
SEC24A, SEC24B, SEC24C, SEC24D, SEC31A, SEC31B, SEC61A1, SEC61B, SEC61G, SEC62, SEC63, SECISBP2, SECISBP2L, SECTM1, SEH1L, SEL1L, SEL1L3, SELENOF, SELENOH, SELENOK, SELENOM, SELENON, SELENOS, SELENOT, SELENOW,
SELL, SELP, SELPLG, SEM1, SEMA3A, SEMA3C, SEMA3D, SEMA3E, SEMA3F, SEMA3G, SEMA4A, SEMA4B, SEMA4C, SEMA4D, SEMA4G, SEMA5A, SEMA6A, SEMA6B, SEMA7A, SEMG2, SENP1, SENP2, SENP3, SENP6, SENP7,
SENP8, SEPHS1, SEPHS2, SEPTIN1, SEPTIN10, SEPTIN11, SEPTIN12, SEPTIN14, SEPTIN2, SEPTIN3, SEPTIN4, SEPTIN5, SEPTIN6, SEPTIN7, SEPTIN8, SEPTIN9, SERAC1, SERBP1, SERF1A, SERF1B, SERF2, SERGEF, SERHL2, SERINC1, SERINC2,
SERINC3, SERINC4, SERINC5, SERP1, SERP2, SERPINA1, SERPINA3, SERPINA7, SERPINB1, SERPINB10, SERPINB12, SERPINB13, SERPINB2, SERPINB3, SERPINB5, SERPINB6, SERPINB7, SERPINB8, SERPINB9, SERPINC1, SERPINE1, SERPINE2, SERPINF1, SERPINF2, SERPING1,
SERPINH1, SERPINI1, SERTAD1, SERTAD2, SERTAD4, SESN2, SET, SETBP1, SETD1A, SETD1B, SETD2, SETD3, SETD4, SETD5, SETD6, SETD7, SETD9, SETDB1, SETDB2, SEZ6, SF1, SF3A1, SF3A2, SF3A3, SF3B1,
SF3B2, SF3B3, SF3B4, SF3B5, SF3B6, SFMBT1, SFMBT2, SFN, SFPQ, SFRP1, SFRP5, SFSWAP, SFT2D1, SFT2D2, SFTPA1, SFTPB, SFTPC, SFTPD, SFXN1, SFXN2, SFXN3, SFXN4, SFXN5, SGCA, SGCB,
SGCG, SGCZ, SGF29, SGIP1, SGK1, SGMS1, SGMS2, SGO1, SGO2, SGPL1, SGPP1, SGSH, SGSM1, SGSM2, SGSM3, SGTA, SGTB, SH2B2, SH2B3, SH2D1B, SH2D3A, SH2D3C, SH2D4A, SH2D4B, SH2D5,
SH2D6, SH3BGR, SH3BGRL, SH3BGRL2, SH3BGRL3, SH3BP2, SH3BP5, SH3BP5L, SH3D19, SH3GL1, SH3GL2, SH3GLB1, SH3GLB2, SH3KBP1, SH3PXD2A, SH3PXD2B, SH3RF2, SH3RF3, SH3TC1, SH3TC2, SH3YL1, SHANK1, SHANK2, SHARPIN, SHB,
SHC1, SHC2, SHC3, SHE, SHF, SHFL, SHH, SHISA3, SHISA4, SHISA5, SHISA6, SHISA8, SHISAL1, SHISAL2B, SHKBP1, SHLD1, SHLD2, SHMT1, SHMT2, SHOC2, SHPRH, SHQ1, SHROOM1, SHROOM2, SHROOM3,
SHROOM4, SHTN1, SIAE, SIAH1, SIDT1, SIDT2, SIGIRR, SIGLEC10, SIGLEC5, SIGLEC8, SIGLECL1, SIGMAR1, SIK1, SIK2, SIK3, SIKE1, SIL1, SIM1, SIM2, SIMC1, SIN3A, SIN3B, SINHCAF, SIPA1, SIPA1L1,
SIPA1L2, SIPA1L3, SIRAL1, SIRAL2, SIRPA, SIRPB2, SIRPD, SIRT1, SIRT2, SIRT3, SIRT4, SIRT5, SIRT7, SIT1, SIX1, SIX2, SIX4, SIX5, SKA1, SKA2, SKA3, SKAP1, SKAP2, SKI, SKIC3,
SKIC8, SKIDA1, SKIL, SKOR2, SKP1, SKP2, SLA, SLAIN1, SLAMF6, SLAMF7, SLAMF9, SLBP, SLC10A3, SLC10A6, SLC10A7, SLC11A1, SLC11A2, SLC12A2, SLC12A3, SLC12A4, SLC12A6, SLC12A7, SLC12A8, SLC13A1, SLC13A3,
SLC13A4, SLC14A1, SLC14A2, SLC15A1, SLC15A3, SLC15A4, SLC15A5, SLC16A1, SLC16A12, SLC16A14, SLC16A3, SLC16A4, SLC16A7, SLC16A9, SLC17A3, SLC17A4, SLC17A5, SLC17A8, SLC18A2, SLC18A3, SLC18B1, SLC19A2, SLC19A3, SLC1A1, SLC1A4,
SLC1A5, SLC1A6, SLC1A7, SLC20A1, SLC20A2, SLC22A14, SLC22A16, SLC22A17, SLC22A2, SLC22A23, SLC22A24, SLC22A25, SLC22A3, SLC22A4, SLC22A7, SLC22A9, SLC23A1, SLC23A2, SLC24A2, SLC24A4, SLC25A1, SLC25A10, SLC25A11, SLC25A12, SLC25A13,
SLC25A15, SLC25A16, SLC25A18, SLC25A2, SLC25A20, SLC25A21, SLC25A22, SLC25A23, SLC25A24, SLC25A26, SLC25A27, SLC25A3, SLC25A30, SLC25A31, SLC25A32, SLC25A33, SLC25A36, SLC25A37, SLC25A38, SLC25A39, SLC25A4, SLC25A42, SLC25A47, SLC25A5, SLC25A51,
SLC25A52, SLC25A53, SLC25A6, SLC26A1, SLC26A11, SLC26A6, SLC26A7, SLC26A8, SLC26A9, SLC27A2, SLC27A3, SLC27A4, SLC27A5, SLC27A6, SLC28A1, SLC28A2, SLC28A3, SLC29A1, SLC29A2, SLC29A3, SLC2A1, SLC2A10, SLC2A12, SLC2A13, SLC2A14,
SLC2A2, SLC2A3, SLC2A5, SLC30A1, SLC30A2, SLC30A5, SLC30A6, SLC30A7, SLC30A8, SLC30A9, SLC31A1, SLC31A2, SLC32A1, SLC33A1, SLC33A2, SLC34A2, SLC35A2, SLC35A3, SLC35B1, SLC35B3, SLC35B4, SLC35D2, SLC35E1, SLC35E2A, SLC35E2B,
SLC35E4, SLC35F2, SLC35F3, SLC35F4, SLC35F5, SLC35F6, SLC35H1, SLC36A1, SLC36A4, SLC37A1, SLC37A2, SLC37A3, SLC38A1, SLC38A10, SLC38A11, SLC38A12, SLC38A2, SLC38A4, SLC38A6, SLC38A7, SLC39A1, SLC39A10, SLC39A11, SLC39A13, SLC39A14,
SLC39A2, SLC39A3, SLC39A4, SLC39A5, SLC39A6, SLC39A8, SLC39A9, SLC3A2, SLC40A1, SLC41A1, SLC41A2, SLC41A3, SLC43A1, SLC43A2, SLC43A3, SLC44A3, SLC44A5, SLC45A4, SLC46A2, SLC46A3, SLC47A1, SLC49A3, SLC49A4, SLC4A1, SLC4A11,
SLC4A1AP, SLC4A2, SLC4A4, SLC4A5, SLC4A7, SLC4A8, SLC4A9, SLC50A1, SLC51B, SLC52A1, SLC52A3, SLC5A11, SLC5A12, SLC5A5, SLC5A6, SLC5A7, SLC60A2, SLC61A1, SLC66A1, SLC66A1LP, SLC66A2, SLC67A2, SLC68A1, SLC6A1, SLC6A13,
SLC6A14, SLC6A17, SLC6A20, SLC6A3, SLC6A5, SLC6A6, SLC6A7, SLC6A8, SLC6A9, SLC71A2, SLC75A1, SLC7A1, SLC7A10, SLC7A2, SLC7A3, SLC7A4, SLC7A5, SLC7A6, SLC7A6OS, SLC7A8, SLC8A1, SLC8A3, SLC8B1, SLC9A1, SLC9A2,
SLC9A3, SLC9A5, SLC9A6, SLC9A7, SLC9A8, SLC9A9, SLC9B1, SLC9B2, SLC9C2, SLC9D1, SLCO1A2, SLCO2A1, SLCO4A1, SLCO4C1, SLCO5A1, SLCO6A1, SLF1, SLF2, SLFN12L, SLFN5, SLIRP, SLIT2, SLIT3, SLITRK1, SLITRK2,
SLITRK3, SLITRK4, SLITRK5, SLITRK6, SLK, SLMAP, SLPI, SLTM, SLU7, SLX1B, SLX4, SLX4IP, SLX9, SMAD1, SMAD2, SMAD3, SMAD4, SMAD5, SMAD7, SMAD9, SMAGP, SMAP1, SMAP2, SMARCA2, SMARCA4,
SMARCA5, SMARCAD1, SMARCAL1, SMARCB1, SMARCC1, SMARCC2, SMARCD1, SMARCE1, SMC1A, SMC3, SMC4, SMC5, SMC6, SMCO2, SMCO3, SMCO4, SMCR8, SMDT1, SMG1, SMG5, SMG6, SMG7, SMG8, SMG9, SMIM11,
SMIM14, SMIM19, SMIM20, SMIM21, SMIM23, SMIM24, SMIM29, SMIM7, SMIM8, SMN1, SMN2, SMO, SMOC1, SMOX, SMPD1, SMPD2, SMPD3, SMPD4, SMPDL3A, SMPDL3B, SMS, SMTN, SMTNL1, SMTNL2, SMU1,
SMURF1, SMYD2, SMYD3, SMYD4, SMYD5, SNAI1, SNAI2, SNAI3, SNAP23, SNAP29, SNAP47, SNAP91, SNAPC4, SNAPC5, SNAPIN, SNCA, SNCAIP, SNCG, SND1, SNED1, SNF8, SNHG32, SNIP1, SNN, SNORC,
SNRK, SNRNP200, SNRNP25, SNRNP27, SNRNP35, SNRNP40, SNRNP48, SNRNP70, SNRPA, SNRPA1, SNRPB, SNRPB2, SNRPC, SNRPD1, SNRPD2, SNRPD3, SNRPF, SNRPG, SNTA1, SNU13, SNUPN, SNW1, SNX1, SNX10, SNX11,
SNX12, SNX14, SNX15, SNX16, SNX17, SNX18, SNX19, SNX2, SNX21, SNX22, SNX25, SNX27, SNX29, SNX3, SNX30, SNX31, SNX32, SNX33, SNX4, SNX5, SNX7, SNX8, SNX9, SOAT2, SOBP
